Transcription factor: FOXP3 (forkhead box P3)
Species: Homo sapiens
Database: ChEA3 tissue library, endocrine glands
Content: genes co-expressed with the factor in samples of this tissue

Co-expressed genes (300):
ARF4P1, GAPDHP23, LRRC37A13P, RP4-575N6.2, STRADBP1, NPM1P4, TBCAP1, CTB-162E12.1, RPL31P28, RP11-115A15.2, ATP5MC2P1, RP11-1109M24.14, RP11-373E16.1, RPL5P24, PPIAP2, RP11-766H1.1, RPS18P13, ELOBP2, PGAM1P2, RP11-415K20.1, IGHV7-81, PRSS3P3, TRAPPC2P3, RP11-536C10.1, CTD-2200P10.1,
RPL23AP41, EI24P2, GAPDHP19, ATP6V1E1P1, RP11-107F6.4, SMARCE1P6, PRDX2P4, RP11-543E8.2, ALG1L15P, RP11-178D12.2, GSTA7P, RPL35P1, PHB1P4, UBBP3, RPS15AP17, FTLP17, HMGN1P3, RP11-255B23.1, IMPG1, RP11-471B18.1, RP11-569A2.2, AC140076.1, PGAM4, RPL18P13, AC074117.13,
FDPSP3, RP4-734P14.4, RP11-436J20.1, ABCC6P2, MTX1LP, HMGN2P36, RPS23P9, AC007386.3, RP11-14K2.1, AC021016.7, RPL4P1, S100P, AC010132.11, RPL35AP35, RANP1, GAPDHP63, RP11-79E3.1, NHP2P1, RPSAP61, RP11-84O12.2, FDPSP5, CSTA, RP11-183G22.1, CHCHD2P7, RPL3P8,
RBBP4P5, RPS26P13, RP13-383K5.4, S100A11P2, HNRNPKP2, HSPE1P6, SMARCE1P1, MUC5AC, RPS2P55, RP11-81A1.3, RPL7P26, AC016734.2, RP11-137N23.1, RP11-346C16.4, RP11-430L17.1, MTCO1P45, CTD-2501B8.5, CAMK1G, RP11-190C22.1, RPL29P28, PRR13P2, AC104532.2, ABC13-48559800H2.1, HMGN1P35, RP13-585F24.1,
RGS22, RPS10P5, RPL5P28, RBBP4P4, RP11-247I13.3, CTD-2194F4.2, EEF1A1P34, RP11-832N8.1, RPLP1P11, GCNA, AC003080.4, RBBP4P1, TUBB4BP3, RP11-369G6.2, AC009948.7, RPS10P14, RP11-630I5.1, TGM3, TUBB8P9, EEF1A1P1, RP11-771F20.1, ATP5MGP3, RPL3P3, RPL19P21, RPS15AP1,
RPL13P6, RP11-941H19.2, BCRP1, CHCHD2P2, MIX23P3, ABCC6P1, RPL5P23, RP11-296P7.4, SLC25A5P3, ATP5MC2P4, RPL10AP2, MYL6P5, RPL36AP51, GAPDHP2, RP11-62J1.3, RPL18AP16, QRSL1P3, SULT2B1, RP11-327P2.7, RP11-449L13.2, TPT1P9, RPL23AP58, GAPDHP21, GSTA12P, CFHR4,
RP1-292B18.1, RP11-79L9.2, RPL5P29, GAPDHP61, RHEBP1, GAPDHP64, OR7E59P, RPL17P33, GAPDHP38, RPL32P29, C16orf86, EEF1A1P17, GAPDHP40, RP11-92K2.2, CHCHD2P8, RPL29P14, RPL32P9, RP11-736N17.11, FTCD, RP11-264F23.1, AC010733.5, RP11-79D8.2, RP11-133N21.7, RPL5P3, PEX11G,
EEF1A1P30, SNRPD2P1, CTD-3214H19.4, MSRB1, ANKRD31, RPL17P50, H3-5, PPIAP13, ABCC11, FAM229B, RP11-367G18.2, TMX2-CTNND1, RP11-512M8.5, RPL13AP3, MAP1LC3C, ZSCAN16, HSPD1P5, CDK20, DCLRE1B, AC004556.1, TUFMP1, ATP5F1BP1, AKR1B1P4, GOT2P3, ADCK5,
CTD-2267D19.4, FKBP1C, RP11-824M15.3, TUBB2B, FBXL15, RP11-24H1.1, FTH1P7, RPL21P39, HSPA8P1, WDR83, POMGNT2, SERINC4, PRDX3P1, NAXD, RP11-112J1.1, SPAG4, HSPB1P2, H2AZP1, RP3-393P12.1, PRR13P5, RPS3AP49, AKR1B1P2, RPL21P43, RP11-153M3.1, DUSP26,
ZNF222, RPS7P11, EEF1DP1, RP11-204K16.1, RPSAP3, ANO7, RPSAP5, LLNLR-285B5.1, BCRP3, CLEC4GP1, RPS3AP41, SLX9, NRG4, SHROOM2, RP11-120J4.1, RP11-486G15.1, PINX1, CDH26, RPL13AP7, RP11-329A14.1, RP11-144L1.8, RPS17P5, NMRK2, RAB6C-AS1, TUBB2BP1,
MT1A, AC009413.2, ELOVL3, XXYAC-YRM2136_A.2, BOLL, RP1-199J3.5, RPL4P5, SOD1P3, C7orf25, RP11-391L3.5, RPS3AP26, RPL23AP34, KB-1683C8.1, MT1JP, ECE2, RPL7AP4, FAM89A, RP11-889L3.4, RP4-706A16.3, RPL7AP11, MRPL18, TMEM160, ZNF833P, ELAVL2, IZUMO1,
RP11-401L13.4, TOMM22, RP11-69L16.5, RP11-514P8.7, GAPDHP44, CCDC71, RP11-820K3.3, MTFP1, UBL7, RP11-324J13.1, PPOX, MMP24, ABC7-42391500H16.4, FAAP100, TRAPPC2L, SSR4P1, RANP6, GALM, CTC-232H10.1, RP11-288G3.3, PAH, TPI1P2, RP11-122G18.7, RP11-627K11.1, EMC6
